Therapeutic Target Database, literature-reported target

Drugs by highest clinical status
Investigative: Thiolactomycin (binder)

Function: Catalyzes the condensation reactionof fatty acid synthesis by the addition to an acyl acceptor of two carbons from malonyl-acp. Specific for elongation from c-10 to unsaturated c-16 and c-18 fatty acids.
EC number: EC 2.3.1.41
Class: Acyltransferase
Synonyms: fabB; KAS I; Condensing enzyme FabB; 3-oxoacyl-[acyl-carrier-protein] synthase I
Gene: Bact fabB
Target: Bacterial Beta-ketoacyl-ACP synthase I (Bact fabB)
